BTN3A1 (Homo sapiens): relations recorded in curated interaction databases

BTN3A1 interacts with ANKLE2 (BioGRID) [PMID 33961781]; BTN3A2 (IntAct/BioGRID) [PMID 26186194, 28514442, 29339503, 33961781]; BTN3A3 (IntAct/BioGRID) [PMID 29339503, 33961781]; CDKAL1 (BioGRID) [PMID 33961781]; CHAC2 (BioGRID) [PMID 33961781]; CHRAC1 (BioGRID) [PMID 33961781]; DMWD (IntAct) [PMID 32814053]; GOLGA2 (BioGRID) [PMID 33961781]; HNRNPH1 (BioGRID) [PMID 26760575]; LRPAP1 (BioGRID) [PMID 33961781]; MTHFR (BioGRID) [PMID 33961781]; PIK3CA (BioGRID) [PMID 33961781]; PIK3CB (BioGRID) [PMID 33961781]; PKMYT1 (BioGRID) [PMID 33961781]; PPL (IntAct) [PMID 25637025]; RABGEF1 (BioGRID) [PMID 33961781]; TAOK1 (BioGRID) [PMID 33961781]; TAOK3 (BioGRID) [PMID 33961781]; TFF1 (IntAct/BioGRID) [PMID 21982860]; TRIM68 (BioGRID) [PMID 33961781]; UACA (BioGRID) [PMID 33961781]; VEZT (BioGRID) [PMID 33961781].